Set: PMC2817557__F2
Species: Homo sapiens
Database: Harmonizome dataset PFOCR Pathway Figure Associations 2023
Description: Molecular Modulation of Intestinal Epithelial Barrier: Contribution of Microbiota. (Pathway Figure Optical Character Recognition, )
Study: PMC2817557
Link: https://pfocr.wikipathways.org/figures/PMC2817557__F2.html
Set type: pathway

Genes (7):
IK IRAK4 IRF3 LBP NOD2 TIRAP TLR4
